Abnormal Mechanical Nociception MP:0002734
Mus musculus, Enrichr library MGI Mammalian Phenotype Level 4 2024

Set type: genes associated with a phenotype
Resource: http://www.informatics.jax.org/

Genes (22):
- Asic3 (acid-sensing ion channel 3)
- Avil (advillin)
- Bdkrb1 (bradykinin receptor, beta 1)
- Caskin1 (CASK interacting protein 1)
- Col1a1 (collagen, type I, alpha 1)
- Crip2 (cysteine rich protein 2)
- Gabrr1 (gamma-aminobutyric acid type A receptor subunit rho 1)
- Hdc (histidine decarboxylase)
- Il6 (interleukin 6)
- Kcnt1 (potassium channel, subfamily T, member 1)
- Mmp24 (matrix metallopeptidase 24)
- Oprl1 (opioid receptor-like 1)
- Phf24 (PHD finger protein 24)
- Pnoc (prepronociceptin)
- Scn10a (sodium channel, voltage-gated, type X, alpha)
- Scn11a (sodium channel, voltage-gated, type XI, alpha)
- Scn9a (sodium channel, voltage-gated, type IX, alpha)
- Stoml3 (stomatin (Epb7.2)-like 3)
- Tafa4 (TAFA chemokine like family member 4)
- Trpa1 (transient receptor potential cation channel, subfamily A, member 1)
- Trpv1 (transient receptor potential cation channel, subfamily V, member 1)
- Trpv4 (transient receptor potential cation channel, subfamily V, member 4)
